microRNA set: RP11-397O8.4
Species: Homo sapiens
Database: miEAA, NPInter mature

microRNAs (1):
- hsa-miR-106a-3p
